CTD Gene-Chemical Interactions
Organism: Homo sapiens
Source: Harmonizome
Chemical-gene interactions curated from literature

tert-butyl beta-carboline-3-carboxylate: GABRA1
phosphatidylinositol 3,4-diphosphate: F2
omega-Agatoxin IVA: CACNA1A, CLU, SCT
pipecolic acid: PIPOX
  A piperidinemonocarboxylic acid in which the carboxy group is located at position C-2. (Chemical Entities of Biological Interest Ontology, CHEBI_17964)
diphenylacetic acid: UGT1A10, UGT1A3, UGT1A7, UGT1A8
  A monocarboxylic acid that is acetic acid where the methyl hydrogens have been replaced by two phenyl groups respectively. (Chemical Entities of Biological Interest Ontology, CHEBI_41967)
Vanillic Acid: UGT1A10, UGT1A3, UGT1A7, UGT1A8
  A monohydroxybenzoic acid that is 4-hydroxybenzoic acid substituted by a methoxy group at position 3. (Chemical Entities of Biological Interest Ontology, CHEBI_30816)
16 alpha,17-epoxyprogesterone: AR, EPHX2
1-chloro-4-(2,2-dichloro-1-(4-chlorophenyl)ethenyl)-3-(methylsulfonyl)benzene: AGT, CYP11B1
beta-damascenone: CASP14, FLG
  A cyclic monoterpene ketone that is 2,6,6-trimethylcyclohexa-1,3-diene substituted at position 1 by a crotonoyl group. (Chemical Entities of Biological Interest Ontology, CHEBI_67251)
3-(4'-hydroxy-3'-adamantylbiphenyl-4-yl)acrylic acid: H2AX, RARG, RPA2, TP53
alpha-methylhistamine: GAST, HRH3, HRH4, IFNG, IL16
  An aralkylamino compound that is histamine bearing a methyl substituent at the alpha-position. (Chemical Entities of Biological Interest Ontology, CHEBI_74759)
N-(3-oxo-3-(4-(pyridin-4-yl)piperazin-1-yl)propyl)benzo(c)(1,2,5)thiadiazole-4-sulfonamide: CHRM1
4-cyano-4-(2,3-dihydro-8-methoxy-1,4-benzodioxin-5-yl)cyclohexanecarboxylic acid: IL1B, IL4
4-nitrophenylacetic acid: CES1, CES2
  A monocarboxylic acid that is phenylacetic acid carrying a nitro substituent at position 4. (Chemical Entities of Biological Interest Ontology, CHEBI_40443)
8-hydroxyoctanoic acid: ADH5
  An omega-hydroxy fatty acid that is caprylic acid in which one of the hydrogens of the terminal methyl group is replaced by a hydroxy group. (Chemical Entities of Biological Interest Ontology, CHEBI_79162)
2-((8-chlorodibenzo(b,f)thiepin-10-yl)oxy)-N-methylethan-1-amine: SLC6A2
hexanoyl-coenzyme A: PECR
plY protein, Streptococcus pneumoniae: GHRH
octanedioic acid (1-(3-azido-5-azidomethylbenzyl)-1H-pyrazol-4-yl)amide hydroxyamide: HDAC8
O-Acetyl-ADP-Ribose: ADPRH, ADPRS
Arginine Vasopressin: HSPB1, MYL9, NPPA
1,2,3,4,4a,5,10,10a-octahydro-6-methoxy-1-methylbenz(g)quinoline-3-carboxylic acid 4-(4-nitrophenyl)piperazine amide: SST, SSTR1
alpha-naphthyl isocyanate: APOE, ENO1, HPX, MDH1, TF
tetrahydrophthalamic acid: SLC10A1
cholesterol alpha-oxide: EGFR, EPHX1, EPHX2, MAPK1, MAPK3, MTOR
4-chloro-N-((4-(1,1-dimethylethyl)phenyl)methyl)-3-ethyl-1-methyl-1H-pyrazole-5-carboxamide: PPARG
3-aminopropylphosphinic acid: GABBR1, GABBR2
9-hydroxy-12-oxo-10(E)-dodecenoic acid: APOA1
N-(1-ethyl-1-(4-methylphenyl)propyl)-7,7-dimethyl-5-phenyl-4,5,6,7-tetrahydropyrazolo(1,5-a)pyrimidine-3-carboxamide: BGLAP, PTH
4-allyl-8-ethyl-7,8-dihydro-2-(3-methoxy-1-methyl-1H-pyrazol-5-yl)-1H-imidazo(2,1-i)purin-5(4H)-one: ADORA3
